# branching involved in ureteric bud morphogenesis

Organism: Homo sapiens
Source: Gene Ontology annotations
Aspect: biological process
Evidence codes: IDA direct assay; IEA electronic annotation; IEP expression pattern; IGI genetic interaction; ISS sequence or structural similarity

The process in which the branching structure of the ureteric bud is generated and organized. The ureteric bud is an epithelial tube that grows out from the metanephric duct. The bud elongates and branches to give rise to the ureter and kidney collecting tubules.

Genes annotated directly (7):
- BMP4 (bone morphogenetic protein 4): involved in, IDA PMID:12631064
- NPNT (nephronectin): involved in, ISS PMID:15754038
- PAX2 (paired box 2): involved in, IEP PMID:1337742; ISS
- PKD2 (polycystin 2, transient receptor potential cation channel): involved in, IEP PMID:11891195
- FGF2 (fibroblast growth factor 2): involved in, IDA PMID:12631064; IEA
- WT1 (WT1 transcription factor): involved in, IGI with UniProtKB:P22561 PMID:10101119
- PAX8 (paired box 8): involved in, IEP PMID:1337742

Genes annotated directly: involved in, ISS (10):
BMP2 CITED1 GDNF HOXA11 HOXD11 MYC SALL1 SHH SIX1 TCF21

Genes annotated directly: involved in, IEA (6):
FGF1, HS3ST3A1, HS3ST3B1, LHX1, SOX9, TMEM59L

Further genes annotated to more specific terms (1):
- FOXD1 (forkhead box D1)

Identifier: GO:0001658
Synonyms: ureteric bud branching
Parent terms: is a branching morphogenesis of an epithelial tube; part of ureteric bud morphogenesis
Child terms with annotated genes: dichotomous subdivision of terminal units involved in ureteric bud branching (1); branch elongation involved in ureteric bud branching (1)
